Moexipril Action Pathway
Mus musculus, SMPDB, Enrichment Map gene sets

Identifier: SMP0000151
Note: members projected from human orthologs

Genes (2):
Agt, Ace
